# potassium:proton antiporter activity

Organism: Escherichia coli K-12
Source: Gene Ontology annotations
Aspect: molecular function
Evidence codes: IBA biological aspect of ancestor; IDA direct assay; IEA electronic annotation; ISO sequence orthology; NAS non-traceable author statement

Enables the transfer of a solute or solutes from one side of a membrane to the other according to the reaction: K+(in) + H+(out) = K+(out) + H+(in).

Genes annotated directly (7):
- kefB (K(+) : H(+) antiporter KefB): enables, IBA
- kefC (K(+) : H(+) antiporter KefC): enables, IBA
- cvrA (putative K(+):H(+) antiporter): enables, IEA; IBA; ISO PMID:27137496
- mdtM (multidrug efflux pump/bile salt:H(+) antiporter/Na(+):H(+) antiporter/K(+):H(+) antiporter): enables, IDA PMID:23701827
- yjcE (putative transporter YjcE): enables, IBA
- mdfA (multidrug efflux pump MdfA/Na(+):H(+) antiporter/K(+):H(+) antiporter): enables, IDA PMID:15371593
- chaA (Na(+)/K(+):H(+) antiporter ChaA): enables, IDA PMID:16687400; IBA

Complexes and other annotated entities (2):
- Glutathione-regulated potassium-efflux system KefB-KefG complex: enables, NAS PMID:9023177
- Glutathione-regulated potassium-efflux system KefC-KefF complex: enables, NAS PMID:21041667

Identifier: GO:0015386
Synonyms: potassium:hydrogen antiporter activity
Parent terms: is a solute:potassium antiporter activity; is a metal cation:proton antiporter activity
